anatomical structure morphogenesis (GO:0009653)
Mus musculus, miEAA, GO Annotations indirect mature

microRNAs (148):
- mmu-miR-1894-5p
- mmu-miR-23b-5p
- mmu-miR-3106-5p
- mmu-miR-96-5p
- mmu-miR-1195
- mmu-miR-1187
- mmu-miR-146b-5p
- mmu-miR-669f-3p
- mmu-miR-34b-5p
- mmu-miR-1198-5p
- mmu-miR-149-5p
- mmu-miR-202-5p
- mmu-miR-466i-5p
- mmu-miR-466l-5p
- mmu-miR-339-5p
- mmu-miR-465a-3p
- mmu-miR-471-5p
- mmu-miR-3065-5p
- mmu-let-7b-5p
- mmu-miR-204-5p
- mmu-miR-5135
- mmu-miR-883a-5p
- mmu-miR-1192
- mmu-miR-673-5p
- mmu-miR-466d-3p
- mmu-miR-465c-3p
- mmu-miR-140-5p
- mmu-miR-297a-5p
- mmu-miR-466d-5p
- mmu-miR-30e-5p
- mmu-miR-467g
- mmu-miR-3102-3p
- mmu-miR-1943-5p
- mmu-miR-223-3p
- mmu-miR-425-5p
- mmu-miR-547-3p
- mmu-miR-10b-5p
- mmu-miR-23a-3p
- mmu-miR-488-3p
- mmu-miR-140-3p
- mmu-miR-1249-3p
- mmu-miR-323-5p
- mmu-miR-362-5p
- mmu-miR-1b-5p
- mmu-miR-126a-5p
- mmu-miR-1953
- mmu-miR-23b-3p
- mmu-miR-129-5p
- mmu-miR-495-3p
- mmu-miR-466a-3p
- mmu-miR-5125
- mmu-miR-124-3p
- mmu-miR-467f
- mmu-miR-34c-5p
- mmu-miR-381-3p
- mmu-miR-17-5p
- mmu-miR-24-2-5p
- mmu-miR-297b-3p
- mmu-miR-709
- mmu-miR-669e-5p
- mmu-miR-200c-3p
- mmu-miR-218-5p
- mmu-miR-466b-3p
- mmu-miR-29b-3p
- mmu-miR-466e-3p
- mmu-miR-466p-3p
- mmu-miR-3082-5p
- mmu-miR-27b-3p
- mmu-miR-511-3p
- mmu-miR-466k
- mmu-miR-199a-3p
- mmu-miR-18b-5p
- mmu-miR-18a-5p
- mmu-miR-138-5p
- mmu-miR-185-5p
- mmu-miR-497b
- mmu-miR-703
- mmu-miR-135a-5p
- mmu-miR-30c-5p
- mmu-miR-26a-5p
- mmu-miR-421-3p
- mmu-miR-362-3p
- mmu-miR-340-5p
- mmu-miR-181a-5p
- mmu-miR-128-3p
- mmu-miR-539-3p
- mmu-miR-882
- mmu-miR-3071-5p
- mmu-miR-3093-5p
- mmu-miR-219a-5p
- mmu-miR-665-3p
- mmu-miR-875-3p
- mmu-miR-136-5p
- mmu-miR-344e-3p
- mmu-miR-743a-3p
- mmu-miR-465b-3p
- mmu-miR-30a-5p
- mmu-miR-653-5p
- mmu-miR-466i-3p
- mmu-miR-466f-3p
- mmu-miR-335-3p
- mmu-miR-324-3p
- mmu-miR-182-5p
- mmu-miR-3092-3p
- mmu-miR-410-3p
- mmu-miR-1912-3p
- mmu-miR-466c-3p
- mmu-miR-184-3p
- mmu-miR-133b-3p
- mmu-miR-742-3p
- mmu-miR-15a-5p
- mmu-miR-3473a
- mmu-miR-574-5p
- mmu-miR-122-5p
- mmu-miR-3102-5p
- mmu-miR-466m-3p
- mmu-miR-706
- mmu-miR-27a-3p
- mmu-miR-24-3p
- mmu-miR-329-3p
- mmu-miR-298-5p
- mmu-miR-10a-5p
- mmu-miR-2183
- mmu-miR-21a-5p
- mmu-miR-466q
- mmu-miR-134-5p
- mmu-miR-434-3p
- mmu-miR-338-5p
- mmu-miR-344d-3p
- mmu-miR-672-5p
- mmu-miR-804
- mmu-miR-106b-5p
- mmu-miR-466o-3p
- mmu-miR-758-3p
- mmu-miR-431-5p
- mmu-miR-743b-3p
- mmu-miR-7b-5p
- mmu-miR-1199-5p
- mmu-miR-466n-5p
- mmu-miR-466a-5p
- mmu-miR-325-3p
- mmu-miR-3089-5p
- mmu-miR-132-3p
- mmu-miR-669c-3p
- mmu-miR-466p-5p
- mmu-miR-466e-5p
- mmu-miR-29b-1-5p
- mmu-miR-877-3p
